Organism: Homo sapiens
Source: Harmonizome dataset CCLE Cell Line Gene CNV Profiles
Set type: cell line
Association: gene-cell line associations by copy number variation of gene across cell lines
Measurement: copy number variation by microarray

High copy number (1018):
PEAK1, DENND1A, TASL, GK, NR0B1, PARD3B, DNAAF10, PNO1, BMP10, ARHGAP25, PROKR1, LOC654342, SNRNP27, PDK3, SUPT20HL1, SCARNA23, DCAF8L1, DCAF8L2, DDX53, PPP4R3C, MAGEB10, MAGEB2, MAGEB3, MAGEB1, MAGEB4,
TAB3, FTHL17, VENTXP1, NFU1, LOC100133920, SNORA36C, GFPT1, TGFA, ANKRD53, VAX2, CD207, OR7E91P, TEX261, MXD1, ASPRV1, CLEC4F, FIGLA, ATP6V1B1, ZNF664, EGFL6, TAF1B, CNRIP1, PLEK, PPP3R1, PDIA6,
ATP6V1C2, NOL10, POLE4, INO80B-WBP1, C2orf81, MOB1A, BOLA3-DT, BOLA3, WDR54, M1AP, INO80B, RTKN, SEMA4F, HK2, WBP1, AUP1, MTHFD2, DQX1, MOGS, TTC31, LOXL3, TET3, CCDC142, MRPL53, DOK1,
HTRA2, STAMBP, C2orf78, DUSP11, ACTG2, TPRKB, DGUOK, LBX2, PCGF1, TLX2, LBX2-AS1, EGR4, MIR4261, CYS1, KLF11, MEIS1-AS3, MIR4778, LRRTM1, C1D, ETAA1, FBXO48, RRM2, GKN2, LOC644838, STARD7-AS1,
LINC01203, AAK1, GMCL1, ZNF664-RFLNA, SUPT20HL2, PCYT1B, CBLL2, YY2, MAGEB18, POLA1, MAGEB6, PTCHD1, ARX, MSL3, AMELX, HCCS, LOC100288814, ANTXR1, MIR3126, PCYOX1, SNRPG, TIMCC, TIA1, EVA1A, GEMIN8,
TCEANC, OFD1, GPM6B, TRAPPC2, RAB9A, CYP26B1, ADD2, LOC1720, KCNF1, ODC1, SNORA80B, SLC4A5, DCTN1, DCTN1-AS1, CIMIP5, SLC66A3, FLJ33534, MIR5000, ALMS1, RAB11FIP5, FBXO41, SMYD5, NOTO, PRADC1, CCT7,
CIAO1, TMEM127, MBTPS2, NAT8, MYADML, FAM9A, FAM9B, LINC01121, MIR548AD, LRPPRC, PREPL, SIX3, SLC3A1, PPM1B, LOC728819, SIX2, DYNC2LI1, ABCG5, NT5C1B, RDH14, NT5C1B-RDH14, PLEKHH2, GRHL1, ANXA4, SNRNP200,
CYP1B1, LOC100506274, LINC00309, GRASLND, CMPK2, RSAD2, RNF144A, CDC42EP3, MIR4264, SRBD1, CYP1B1-AS1, LOC90784, ITPRIPL1, EHD3, LOC100288911, XDH, NLRC4, YIPF4, SLC30A6, ATL2, NCAPH, CDKL4, VCX2, VCX3B, EMX1,
SPR, REG1B, REG3G, ASTL, STARD7, DUSP2, ADRA2B, GPAT2, ATXN3L, GS1-600G8.3, REG1A, PRPS2, TLR8-AS1, TLR8, TLR7, PCBP1-AS1, PCBP1, TMSB4X, FAM9C, GGT8P, CXorf58, ZFX-AS1, PHEX-AS1, APOO, FRMPD4,
PRDX4, ZFX, EIF2S3, PHEX, MIR548AJ2, KLHL34, SAT1, SMPX, GPR143, CLCN4, MID1, TBL1X, SHROOM2, TRMT61B, PPP1CB, SPDYA, C2orf42, DPY30, SPAST, GLRA2, LINC01816, DYSF, ZNF638, NAT8B, SERTAD2,
LOC339807, SILC1, MIR4429, LGALSL, MIR4434, AFTPH, YWHAQ, LHCGR, TSLIG3A, CAPN14, GALNT14, MAP4K3, ANOS1, MSGN1, MIR3127, CNNM4, ANKRD39, ANKRD23, CNNM3, SEMA4C, KCNS3, CHMP3, MIR4779, MRPL35, STON1,
LOC388942, SNORD94, KDM3A, FOXN2, LINC02898, PPP1R21, PTCD3, RNF103, POLR1A, FBXO11, CD8A, ABCG8, KCNG3, CD8B, MSH6, ELMOD3, CAPG, VAMP8, SH2D6, SRD5A2, MIR4765, PLB1, ACTR1B, TMEM247, C2orf92,
ZAP70, ATP6V1E2, CRIPT, RHOQ, PIGF, UNC50, COA5, CNGA3, MGAT4A, INPP4A, CALM2, LINC01118, LINC01119, MCFD2, TTC7A, GKN1, LMAN2L, FER1L5, ARID5A, KANSL3, NEURL3, UGP2, VPS54, MDH1, LINC00299,
FUNDC2P2, SUCLG1, LINC01249, DNAH6, OSR1, MIR4757, HNRNPLL, MIR651, LOC100271832, DNMT3A, TTC27, CEBPZ, SULT6B1, CEBPZOS, GPATCH11, MIR1301, GEMIN6, VRK2, STRN, FEZ2, MORN2, DHX57, HEATR5B, EIF2AK2, VIT,
LOC375196, ARHGEF33, MIR4767, SOS1, LINC00487, APLF, SFXN5, DTNB, DBIL5P2, STPG4, SNAR-H, PKDCC, MPHOSPH10, TRABD2A, PAIP2B, FAHD2CP, REG1CP, REG3A, DGCR2, PCARE, CPSF3, ITGB1BP1, IAH1, LOC645949, CNKSR2,
SH3KBP1, KLHL15, SCML2, SCML1, SMS, RPS6KA3, SCARNA9L, RAI2, ACOT9, BEND2, SPMIP9, EIF2AK3, FOXI3, THNSL2, CA5B, INE2, AP1S2, ZRSR2, BMX, CLTRN, ACE2, TXNDC9, VEGFD, ASB11, AFF3,
PIGA, MOSPD2, FANCB, ASB9, LOC100505716, ERLEC1, CHAC2, BCYRN1, MAT2A, LOC100630918, GGCX, LOC400940, CAPN13, SLC1A4, LOC400958, CEP68, ACTR2, CFAP36, PPP4R3B, FAM178B, LOC728730, SOX11, PDHA1, GCFC2, SMYD1,
FABP1, KRCC1, MIR4780, HPCAL1, C2orf15, LIPT1, MITD1, MRPL30, TSGA10, RAB1A, PRKD3, SOCS5, NDUFAF7, QPCT, ADAM17, LOC100132215, OTX1, LINC00954, TTC32, E2F6, WDPCP, VCX, SLC8A1, RAD51AP2, SMC6,
GEN1, VSNL1, RASGRP3, TGOLN2, IMMT, FSHR, COX5B, ST3GAL5, TRIM43, CAMKMT, RETSAT, GTF2A1L, LOC284950, STON1-GTF2A1L, VAMP5, TMEM150A, C2orf68, RNF181, USP39, ATOH8, SFTPB, GNLY, RPS27A, MTIF2, CLHC1,
PRORSD1P, THUMPD2, TMEM178A, TMEM131, TMEM17, EPAS1, VWA3B, CRACDL, PRKCE, EPCAM, MIR559, KCNK12, ID2, OLFML2B, MSH2, CRIM1, SLC35F6, CENPA, CIB4, CIMIP2C, KCNK3, ASXL2, OTOF, POMC, CTNNA2,
MIR3682, GPR75, PSME4, FAM228A, TMSB10, TRIM54, MPV17, SLC30A3, UCN, DNAJC5G, EML4, LINC00486, CLIP4, TOGARAM2, ANKRD36, MAP3K15, PPEF1, PHKA2-AS1, EIF1AX, RS1, PHKA2, CDKL5, ADGRG2, PRR30, PREB,
ABHD1, CGREF1, TCF23, OST4, EMILIN1, KHK, AGBL5, TMEM214, MAPRE3, APOB, SLC5A6, RPIA, MIR4436A, ATRAID, ANKRD36BP2, GRPR, PNPT1, MIR217, MIR216A, EFEMP1, CCDC85A, GPR75-ASB3, ASB3, CAD, SPRED2,
DPYSL5, TEKT4, LOC442028, MAL, MRPS5, ZNF514, ZNF2, PROM2, ANAPC1P1, FAM95A, ANKRD20A8P, FAM161A, CCT4, FANCL, LAPTM4A, PNPLA4, ALMS1P1, MTA3, HAAO, OXER1, EHBP1, REEP1, EIF2B4, GTF3C2-AS1, FAM110C,
SLC8A1-AS1, RHOB, LINC00570, ROCK2, TMEM18, EIF5B, ALKAL2, ACP1, REV1, LINC01115, SH3YL1, COX7A2L, KIDINS220, KIF3C, KLHL29, SELENOI, DRC1, LINC01304, LYG1, ITSN2, LYG2, GTF3C2, TP53I3, FKBP1B, SF3B6,
WDCP, MFSD2B, LINC01122, UBXN2A, FAHD2B, PFN4, ATAD2B, FAM228B, KCMF1, LOC729609, BCLAF3, MIR23C, REPS2, MAP7D2, MIR4768, WWC3, MIR4263, GDF7, LDAH, BCL11A, CA5BP1, CENPO, PTRHD1, ASAP2, MIR216B,
MEIS1, ADCY3, SNORD92, MIR4262, NTSR2, GREB1, RMDN2, COMMD1, ARSL, B3GNT2, MIR5192, FAHD2A, KCNIP3, TRIM43B, RTN4, DNAJC27, EFR3B, BABAM2-AS1, CCDC121, RBKS, MRPL33, SPATA31H1, ZNF512, TCF7L1, SNORD53,
PXDN, LBH, YPEL5, PEX13, DEMA1, LOC339803, SANBR, MIR558, MIR3125, ZMYM6, GPN1, SUPT7L, MYT1L-AS1, SLC4A1AP, RAB10, HADHA, HADHB, ADGRF3, PUDP, RNASEH1-DT, RPS7, COLEC11, ALLC, MBOAT2, VCX3A,
TSPYL6, EML6, MIR4432, ARHGAP6, RNASEH1, ADI1, TRAPPC12, NHS, RBBP7, IL1RAPL1, NAGK, NCOA1, KRTCAP3, FNDC4, NRBP1, GCKR, IFT172, ARSD, ARSH, DNAJC27-AS1, FAM133DP, RPL23AP32, ACTR3BP2, LRATD1, STS,
SNX17, TPO, HS1BP3, BABAM2, EXOC6B, XPO1, LTBP1, PUS10, AHSA2P, SNORA70B, REL-DT, REL, PAPOLG, SDC1, TRIB2, GAREM2, BIRC6, MIR4770, MYT1L, CIMIP6, NLGN4X, TXLNG, LOC389906, LOC100506474, PELI1,
ZNF513, FTH1P3, PPM1G, LPIN1, PRKX, ARSF, LINC01546, MXRA5, ADCY2, USP34, MATN3, PUM2, MIR548AX, CTPS2, S100G, MRPL19, GYG2, WDR43, TTC28, NYAP2, LCLAT1, LINC01126, ZFP36L2, CYRIA, PTCHD1-AS,
SYAP1, PIR, PIR-FIGF, LOC285074, THADA, EIPR1, LRRTM4, ZC2HC1A, IL7, PKIA, CPNE3, PSKH2, PEX2, ZFHX4-AS1, ZFHX4, HEY1, SPTBN1, RBIS, E2F5, CA13, CA3, CA2, WWP1, RMDN1, ANKRD36B,
SNX16, CHMP4C, SLC10A5, ZFAND1, IMPA1, SNTG2, NBAS, STMN2, CNGB3, CA1, WDR35, ATP6V0D2, CYTOR, MMP16, DCAF4L2, FABP5, PMP2, DDX1, MRPS28, CD99P1, LINC00102, CD99, NRXN1, FABP12, FABP4,
FABP9, HNF4G, CTHRC1, FZD6, SLC7A13, SLC25A32, XG, MIR875, MIR599, COX6C, RGS22, PAG1, RIPK2, MIR5708, TPD52, ZBED1, DHRSX, MIR3151, BAALC-AS1, BAALC-AS2, CNTLN, CNBD1, DCAF13, MTDH, MRGPRX1,
CBLIF, ADAMTSL1, RNF19A, OR4D11, OR4D9, OR4D10, ATP6V1C1, RPL30, SNORA72, PABPC1, SLEAR, RIDA, FBXO43, POLR2K, ZBTB10, CALB1, BAALC, LINC00534, MS4A8, ERICH5, MIR548D1, MIR548AA1, LAPTM4B, OSGIN2, KCNS2,
OR5A2, OR5AN1, OR5A1, MRPL16, TCN1, LINC00446, OR4D6, OR10V2P, MS4A2, OOSP2, MS4A3, ZNF704, ANKRD46, MS4A10, MS4A15, YWHAZ, DECR1, LINC00331, TMEM64, SLAIN1, POP1, SPAG1, SLITRK1, REXO1L1P, MS4A6E,
MS4A7, MS4A14, LINC00301, MS4A12, MS4A5, MS4A13, ACYP2, MS4A1, RNU6-69P, AZIN1, MIR548A3, MIR4471, STX3, KLF10, OR10V1, MIR3162, MPEG1, DTX4, FAM111A, MIR5680, RRM2B, POU4F1, FAM111B, EDNRB, ZNF285,
OR5M10, MS4A6A, OBI1, SLC15A3, CD5, TMEM109, VPS37C, PRPF19, CD6, TMEM132A, ZP1, CCDC86, PTGDR2, MATN2, SNX31, NBN, OR5M11, ZNF706, NACA4P, NDFIP2-AS1, RBM26-AS1, OSR2, SLITRK6, MS4A4A, OR6Q1,
SLC26A7, RBM26, OSBP, PATL1, UBR5, GLYATL1, OR9I1, OR5M1, OR5M8, OR9Q2, NDFIP2, LINC00333, VPS13B, STK3, ODF1, BTBD18, SELENOH, LINC00351, RAP2A, NIPAL2, P2RX3, OR9Q1, OR5B17, SLC43A1, RTN4RL2,
DCSTAMP, OR5B3, OR5B2, OR5B12, OR5B21, PRG2, APLNR, LRP12, OR10W1, OR5AP2, OR5AR1, OR9G1, OR9G9, GLYATL2, OR1S1, OR1S2, OR10Q1, GLYAT, CNTF, ZFP91, ZFP91-CNTF, SSRP1, CNOT12, TIMM10, OBI1-AS1,
ALK, OR5M9, OR5M3, PRG3, SPRY2, CTNND1, SLC43A3, LPXN, OR8U3, OR9G4, LRRC55, MED19, TMX2, ZDHHC5, UBE2L6, SMTNL1, DPYS, MBNL2, CLP1, SERPING1, OR8J1, OR8K1, OR8U1, LINC00359, ENY2,
LINC00433, NUDCD1, MIR130A, YPEL4, LGALS9B, RIMS2, OR5AK2, TMX2-CTNND1, OR8H1, OR8K3, RSPO2, OXGR1, SLITRK5, OR5AK4P, NCALD, LINC00353, MIR4500, OR5T1

Low copy number (384):
NPHS2, NCF2, LOC653160, RGS13, RGS18, LAMC1, DHX9, EDEM3, SMG7-AS1, RO60, TSEN15, TNFSF18, SHCBP1L, CEP350, CNTNAP4, GAS5, FAM20B, HMCN1, RC3H1, RALGPS2, SCARNA3, MIR488, GPR52, ASTN1, IER5,
GLRX2, TNN, BRINP2, EDNRA, ACBD6, GPR174, TPR, SUCO, SEC16B, TEX35, PRDX6, SMG7, ZNF648, SSX6P, KLHL20, ANGPTL1, LINC00272, CENPL, ANKRD45, RGL1, B3GALT2, C1orf21, PLA2G4A, ZBTB37, SNORD80,
SNORD81, STX6, PTGS2, MIR4424, TNFSF4, MIR3121, SERPINC1, TOR3A, OCLM, SNORD74, PDC, SNORD77, ODR4, PRG4, LOC730102, FASLG, STARD8, TRMT1L, ARPC5, C1orf220, GAS5-AS1, SNORD75, SNORD78, SNORD76, RGS1,
C1orf105, LINC01699, RGS2, RGS8, TEDDM1, TOR1AIP1, TOR1AIP2, LHX4-AS1, SNORD79, GLUL, LOC730159, MIR1278, RNF2, FLJ23867, KIAA0040, GS1-279B7.1, APOBEC4, TMEM35B, SNORD47, RASAL2-AS1, IVNS1ABP, RASAL2, ZNF630, MRPS14, SNORD44,
TDRD5, PDE1C, CACYBP, KCNT2, DARS2, ABL2, LATS2, SSBP3, LHX4, RNASEL, UCHL5, RGSL1, NPL, QSOX1, LOC284648, RGS21, LAMC2, COP1, MR1, COLGALT2, CACNA1E, ICA1, PAPPA2, BRINP3, RGS16,
TNR, OR4M2, SLC9C2, XPR1, ACOT7, NMNAT2, LOC100506023, FAM163A, MUC4, LOC440704, EQTN, MOB3B, STAG1, NIBAN1, KIAA1614, CDC73, GCNT2, MAGI2, CD244, LEPROT, LEPR, PABPC5, CHST8, LOC727924, SMARCA2,
CSMD2, LRP2, LRRC19, SOAT1, SWT1, AXDND1, IFT74, CAAP1, PLAA, FCGR1CP, BOK-AS1, NBPF6, GLIS1, RBFOX1, MAMDC2, FCAR, RNU6-71P, LOC100506422, LOC649352, MTAP, GGT3P, BCL2, TBL1XR1, SHF, TEK,
LRRN4, FAM153B, ERICH1, IFNK, C9orf72, PGAP1, DDX3Y, NEB, DEFB109A, TAS2R43, H2BC18, LILRB1, LILRP2, LILRA1, LILRA2, LOC388692, SNORA15, CCT6A, PSPH, FKBP9P1, LAIR2, LAIR1, KIR3DX1, LILRA4, CDC42EP5,
LENG9, TTYH1, LENG8, POU6F2-AS1, LILRB2, MIR4752, CFAP144P1, TUSC1, ZNF713, MRPS17, NUPR2, CHCHD2, PHKG1, SUMF2, SPACA5, SPACA5B, YAE1, LOC646999, RALA, VPS41, LILRB4, SPDYE1, MTM1, MRPL32, C7orf25,
PSMA2, POLR2J4, UBE2D4, URGCP, MRPS24, URGCP-MRPS24, MIR3943, BLVRA, LOC100506895, BET1, GNG11, RASA4CP, OGDH, TMED4, YKT6, MYL7, DBNL, MIR4649, AEBP1, PGAM2, POLD2, POLM, GCK, VOPP1, DDX56,
KIR2DL3, LINC00957, FZD1, CASD1, SGCE, PEG10, COL1A2, LILRA5, MAGEA8, GPR141, SFRP4, EPDR1, STARD3NL, LINC00265, INHBA, PRH1-PRR4, MIR2114, TFPI2, MIR653, MIR489, HEPACAM2, MIR4652, DKFZp434L192, FAM66A, REXO6P,
SEPTIN14, GNGT1, NIPSNAP2, TMEM151B, SLC35B2, HSP90AB1, MIR4647, NFKBIE, SLC29A1, PPIA, H2AZ2, MIR4657, CYP51A1, EGFR-AS1, CAMK2B, NUDCD3, SEC61G, NPC1L1, MPLKIP, EOLA2-DT, MTERF1, LINC01446, IDS, HPVC1, AOAH-IT1,
NME8, VSTM2A, VSTM2A-OT1, MIR1200, EEPD1, SAMD9L, VPS50, LOC650226, SAMD9, COA1, SPATS1, MIR4642, DRC5, HGF, MRPL14, LINGO2, TMEM63B, CAPN11, PURB, MYO1G, GATAD1, ZMIZ2, SNORA9, SNHG15, SNORA5A,
SNORA5C, SNORA5B, LRRD1, PEX1, RBM48, MGC16142, NACAD, FASTKD4, KRIT1, FAM133B, LOC401324, RNY5, PDK4, PON2, MATCAP2, ASB4, EOLA2, HERPUD2, IGFBP3, IGFBP1, SEPTIN7P2, ADCY1, SBF2, EOLA1, EOLA1-DT,
AOAH, RAMP3, SRI, STEAP4, CDC14C, ASNS, INHBA-AS1, MGC72080, TEX47, MIR3654, CALCR, FMR1, FMR1-AS1, CDC5L, HUS1, SUN3, C7orf57, UPP1, AARS2, AKAP9, CCM2, TBX20, MIR591, SEM1, PON1,
PON3, ANLN, DLX5, DLX6-AS1, DLX6, TAC1, CLDN12, PKD1L1-AS1, SDHAF3

Gene list: NCIH2052
disease: mesothelioma (pleura primary) (Cell Line Ontology, CLO_0008042)
